# JUNB (JunB proto-oncogene, AP-1 transcription factor subunit)

Organism: Homo sapiens
Source: ChEA3 tissue library, other lower GI
Content: genes co-expressed with the factor in samples of this tissue

Co-expressed genes (300):
ZFP36, EGR1, FOSB, NR4A1, JUND, PPP1R15A, DUSP1, JUN, ATF3, CEBPD, KLF2, C11orf96, CSRNP1, RP11-761N21.2, LMNA, PER1, BTG2, FOS, BCL3, RP11-96J15.1, CEBPB, IRF1, NFKB2, MAS1L, SOCS3,
CTSG, IER2, CCN1, CH507-42P11.8, DPT, SEMA3B, CPA3, ZC3H3, MIDN, GEM, KLF4, TPSAB1, HDC, DEFA5, TPSB2, GSDMD, NFKBIA, ITIH5, CCL21, APOLD1, KDM6B, CST3, PLA2G2A, SIPA1, ARHGAP4,
PIM1, NR4A3, DNM1P28, TRIB1, CCL2, TNFRSF1A, CSF1, GADD45B, DUSP8, HES4, AC255361.1, RP4-641G12.4, TAMALIN, AC234582.2, TNK2, AOC3, CD74, RTP5, EGR2, MAP3K14, ABHD17A, MAFK, NR4A2, EEF1DP5, EFHD2,
HLA-E, ZC3H12A, PPP1R10, IL32, HBEGF, TAGLN2, PLXNB3, USP9YP2, DEFA6, HLA-C, RPL30P4, PNPLA6, CXCL2, HRH3, VSIR, HELZ2, TRIP10, TMEM259, TNFAIP3, TNXB, CYCSP39, RARA, METRNL, KDM5D, PRIMA1,
OAZ1, TBC1D3K, GRK2, FAM193B, CMA1, DPEP1, PIM3, TRIM47, EGR3, PLCB2, FAM20C, IL4R, DUSP5, ADAMTS14, TECPR1, UBA7, C1QA, MMP19, MAFF, TUBB2A, RP11-72I8.2, SLC38A10, ACE, HMX1, RP11-641D5.1,
REXO1, RHOB, FKBP8, CCL11, IQCJ-SCHIP1, ADCYAP1, CORO1A, CSF1R, RALGDS, ARHGDIA, ITPKB, NPEPL1, TPSD1, KCNQ4, VEGFD, MAPK3, ICAM1, TAPBP, ULK3, HOXC8, NAALADL1, CSK, SLC8A2, FBXW5, LIMS2,
GPR42, SMYD1, CEBPE, ERF, IRF2BPL, AQP1, STX4, MAF1, OGFR, TYK2, SLC34A3, PDLIM7, CNGA3, TMC8, SLC12A7, GSN, TPCN1, DNASE1, SLC25A25, CORO7, MICALL2, CLEC3B, HSPB8, TDRD10, PPP1R12C,
PDLIM3, HACL2, ACHE, MGAT1, GPR17, TMEM176A, TSPAN11, RGS1, HMCN2, TLR12P, FCGRT, TRIR, C1QC, DGKZ, PSD, CD209, BHLHE40, TNFRSF14, DSTN, ATOH1, MYO1C, CLASRP, STAB1, HLA-A, SGSM3,
SELE, MCAM, ZNF598, MCF2L, ITGA7, DEFA4, ARPC1B, MAP3K3, DDX3Y, BRI3, GATA1, TPM2, TMEM176B, SBNO2, PMP22, IRF8, MAP3K11, NFASC, HLA-DPA1, NPAS4, SSTR4, SPPL2B, GALR2, PPP6R1, PRELID1,
EIF4HP1, PRKD2, ASB2, FCER2, PPIAP9, RELB, CCN2, ARC, URAD, ACKR3, IER3, PACS2, INO80E, RP4-640E24.1, RCAN1, MRGPRD, PECAM1, C1QB, EHBP1L1, ITPKC, KLF16, HOXC6, AKR1A1, SPI1, NLRP1,
NGFR, RPS9, HSPA1A, C7, RPL23P4, KRT28, MAN2B1, ARHGAP45, EMP1, ACOT7, SHBG, LSP1, GIGYF1, PGLYRP4, USF2, FBRS, CPO, PSME2, GPR31, GNA11, SLC29A1, GAS6, SCARF1, UQCRC1, SOX10,
PKD1, IL10RA, GNB2, CDC42EP5, SPEG, PKN1, CAPN15, PKD1P1, SLC18A3, RHOT2, TPPP, PTBP1, RTEL1-TNFRSF6B, TNXA, R3HDM4, SERPINB1, RBCK1, MEOX1, HLA-DRB1, RGMA, SERPINB6, TTC24, SIRPB3P, DCANP1, PDGFB
